Painless fractures due to injury
Homo sapiens, DisGeNET, all sources

UMLS: C1837602
Class: Finding

Score 0.1 to 0.3 (8):
- KIF1A (kinesin family member 1A)
- MPV17 (mitochondrial inner membrane protein MPV17)
- NGF (nerve growth factor)
- NTRK1 (neurotrophic receptor tyrosine kinase 1)
- SCN9A (sodium voltage-gated channel alpha subunit 9)
- RETREG1 (reticulophagy regulator 1)
- WNK1 (WNK lysine deficient protein kinase 1)
- ZFHX2 (zinc finger homeobox 2)
